Organism: Drosophila melanogaster
Source: FlyEnrichr library GO Biological Process 2018
Set type: genes annotated to a Gene Ontology biological process

Genes (13):
- Cad99C (Cadherin 99C)
- CG13998 (uncharacterized protein)
- clos (closca)
- Cp36 (Chorion protein 36)
- fs(1)M3 (female sterile (1) M3)
- fs(1)N (female sterile (1) Nasrat)
- polybromo (polybromo)
- psd (palisade)
- Vm26Aa (Vitelline membrane 26Aa)
- Vm26Ab (Vitelline membrane 26Ab)
- Vm26Ac (Vitelline membrane 26Aac)
- Vm32E (Vitelline membrane 32E)
- Vml (Vitelline membrane-like)

Set: vitelline membrane formation involved in chorion-containing eggshell formation (GO:0007305)
